ASB12 (Homo sapiens): relations recorded in curated interaction databases

ASB12 interacts with ACTB (BioGRID) [PMID 24337577]; AIFM1 (BioGRID) [PMID 24337577]; ASB1 (HPRD) [PMID 16325183]; ASB2 (HPRD) [PMID 16325183]; ASB7 (HPRD) [PMID 16325183]; CADPS2 (BioGRID) [PMID 24337577]; CKB (BioGRID) [PMID 24337577]; CUL5 (IntAct/BioGRID/HPRD) [PMID 16325183]; DHX36 (BioGRID) [PMID 24337577]; DHX38 (BioGRID) [PMID 24337577]; ELOB (BioGRID) [PMID 24337577]; ELOC (BioGRID) [PMID 24337577]; EPHB6 (IntAct/BioGRID) [PMID 32296183]; FGG (BioGRID) [PMID 24337577]; GLO1 (BioGRID) [PMID 24337577]; HGS (IntAct/BioGRID) [PMID 32296183]; HSD3B7 (IntAct/BioGRID) [PMID 32296183]; KLHL38 (IntAct/BioGRID) [PMID 32296183]; KRT8 (BioGRID) [PMID 24337577]; LENG1 (IntAct/BioGRID) [PMID 32296183]; LZTR1 (IntAct/BioGRID) [PMID 20211142]; MTHFD1L (BioGRID) [PMID 24337577]; MYH10 (BioGRID) [PMID 24337577]; NUDT21 (BioGRID) [PMID 24337577]; PFKFB3 (BioGRID) [PMID 24337577].
ASB12 interacts with PFN1 (BioGRID) [PMID 24337577]; PFN2 (BioGRID) [PMID 24337577]; PRDX6 (BioGRID) [PMID 24337577]; RBM10 (BioGRID) [PMID 24337577]; RBM6 (BioGRID) [PMID 24337577]; RCN2 (BioGRID) [PMID 24337577]; RNF7 (IntAct/BioGRID/HPRD) [PMID 16325183]; RPL38 (BioGRID) [PMID 24337577]; SFPQ (BioGRID) [PMID 24337577]; SRRT (BioGRID) [PMID 24337577]; TLX3 (IntAct/BioGRID) [PMID 32296183]; TNFSF13B (HPRD) [PMID 16325183]; TSEN15 (IntAct/BioGRID) [PMID 32296183]; TUFM (BioGRID) [PMID 24337577]; UBA1 (HPRD) [PMID 16325183]; UBE2D1 (HPRD) [PMID 16325183].
ASB12 is in a complex with CUL5 (CORUM) [PMID 16325183]; ELOB (CORUM) [PMID 16325183]; ELOC (CORUM) [PMID 16325183]; RNF7 (CORUM) [PMID 16325183].